# Intermediate generalized junctional epidermolysis bullosa

Organism: Homo sapiens
Source: Orphanet rare diseases and associated genes

A form of junctional epidermolysis bullosa (JEB) characterized by generalized skin blistering, atrophic scarring, nail dystrophy or nail absence, and enamel hypoplasia, with extracutaneous involvement.

Associated genes (5):
- COL17A1 (collagen type XVII alpha 1 chain): disease-causing germline mutation(s), PMID:20301304
- LAMC2 (laminin subunit gamma 2): disease-causing germline mutation(s), PMID:20301304
- ITGB4 (integrin subunit beta 4): disease-causing germline mutation(s), PMID:10792571 PMID:16473856 PMID:20301304
- LAMA3 (laminin subunit alpha 3): disease-causing germline mutation(s), PMID:20301304
- LAMB3 (laminin subunit beta 3): disease-causing germline mutation(s), PMID:20301304

Identifier: ORPHA:79402
Parent terms: is a Junctional epidermolysis bullosa; is a Rare disease with odontological manifestation
